GO term: propionyl-CoA C2-trimethyltridecanoyltransferase activity
Species: Drosophila melanogaster
Database: Gene Ontology annotations
Description: Catalysis of the reaction: 4,8,12-trimethyltridecanoyl-CoA + propanoyl-CoA = 3-oxopristanoyl-CoA + CoA.
Identifier: GO:0050632
Synonyms: propionyl-CoA C(2)-trimethyltridecanoyltransferase activity
Parent terms: is a acyltransferase activity, transferring groups other than amino-acyl groups
Aspect: molecular function
Evidence codes: ISS sequence or structural similarity

Genes annotated directly (1):
- ScpX (Sterol carrier protein X-related thiolase): enables, ISS
